Organism: Homo sapiens
Source: Orphanet rare diseases and associated genes

Associated genes (2):
- HPGD (15-hydroxyprostaglandin dehydrogenase): disease-causing germline mutation(s), PMID:18500342
- SLCO2A1 (solute carrier organic anion transporter family member 2A1): disease-causing germline mutation(s) (loss of function), PMID:22197487 PMID:22331663

Disease: Pachydermoperiostosis
Pachydermoperiostosis (PDP) is a form of primary hypertrophic osteoarthropathy, a rare hereditary disorder, and is characterized by digital clubbing, pachydermia and subperiosteal new bone formation associated with pain, polyarthritis, cutis verticis gyrata, seborrhea and hyperhidrosis. Three forms have been described: a complete form with pachydermia and periostitis, an incomplete form with evidence of bone abnormalities but lacking pachydermia, and a forme frusta with prominent pachydermia and minimal-to-absent skeletal changes.
Identifier: ORPHA:2796
Parent terms: is a Primary hypertrophic osteoarthropathy; is a Other genetic dermis disorder; is a Other dermis disorder
